GO Cellular Component Annotations 2015
Organism: Homo sapiens
Source: Harmonizome

HPS1, HPS4 (bloc-3 complex; A protein complex required for the biogenesis of specialized organelles of the endosomal-lysosomal system, such as melanosomes and platelet dense granules. The human complex contains the Hps1 and Hps4 proteins. (Gene Ontology, GO_0031085))
ACLY (citrate lyase complex; Citrate lyase is a multienzyme complex with three constituents: the alpha subunit, citrate-ACP transferase; the beta subunit, citryl-ACP lyase; and the gamma subunit, an acyl-carrier protein which also carries the prosthetic group components. All three subunits are required for citrate lyase enzyme activity. (Gene Ontology, GO_0009346))
SCIMP (cell trailing edge membrane; The portion of the plasma membrane surrounding the trailing edge of a motile cell. (Gene Ontology, GO_0031257))
AQP1 (symbiont-containing vacuole; Membrane-bounded vacuole within a host cell in which a symbiont organism resides. The vacuole membrane is derived from both the host and symbiont. (Gene Ontology, GO_0020003))
GRM6, TRPM1 (new growing cell tip; A cell tip that was newly formed at the last cell division, and that has started to grow after the cell has activated bipolar cell growth (i.e. in which new end take-off, NETO, has taken place). New end take-off is when monopolar cells initiate bipolar growth. (Gene Ontology, GO_0035841))
BIN1 (lipid tube; A macromolecular complex that contains a tube of lipid surrounded by a protein coat. (Gene Ontology, GO_0060987))
CLPP, CLPX (endopeptidase clp complex; A protein complex comprised of members of the ClpX, ClpC, ClpD, ClpP or ClpR protein families. ClpPs are the proteolytic subunit of active complexes, and ClpA and ClpX form the regulatory subunits. Enzymatically active and inactive complexes can form. (Gene Ontology, GO_0009368))
BARD1, BRCA1 (brca1-bard1 complex; A heterodimeric complex comprising BRCA1 and BARD1, which possesses ubiquitin ligase activity and is involved in genome maintenance, possibly by functioning in surveillance for DNA damage. (Gene Ontology, GO_0031436))
ACTA2, IDO1, MYH11, NPNT (smooth muscle contractile fiber; The contractile fiber of smooth muscle cells. (Gene Ontology, GO_0030485))
HRG, LAMP1 (phagolysosome membrane; The lipid bilayer surrounding a phagolysosome. (Gene Ontology, GO_0061474))
METTL14, METTL3, WTAP (mis complex; An mRNA methyltransferase complex that catalyzes the post-transcriptional methylation of adenosine to form N6-methyladenosine (m6A). In budding yeast, the MIS complex consists of Mum2p, Ime4p and Slz1p. In vertebrates, the complex consists of METTL3, METTL14 and WTAP. (Gene Ontology, GO_0036396))
DAG1, ITGA2, SLC11A1 (cell outer membrane; A lipid bilayer that forms the outermost membrane of the cell envelope; enriched in polysaccharide and protein; the outer leaflet of the membrane contains specific lipopolysaccharide structures. (Gene Ontology, GO_0009279))
CELA2A, HRNR (keratohyalin granule; A cytoplasmic, non-membrane bound granule of, at least, keratinocyte. Associated to keratin intermediate filaments and partially crosslinked to the cell envelope. (Gene Ontology, GO_0036457))
COL8A1 (sheet-forming collagen trimer; sheet-forming collagen trimer (Gene Ontology, GO_0030935))
BCL10, CARD10, MALT1 (cbm complex; A protein complex comprising Carma1, Bcl10 and MALT1; plays a role in signal transduction during NF-kappaB activation. (Gene Ontology, GO_0032449))
SMAD2, SMAD3 (smad2-smad3 protein complex; A heteromeric SMAD protein complex that contains SMAD2 and SMAD3. (Gene Ontology, GO_0071144))
EPN2 (clathrin coat of endocytic vesicle; A clathrin coat found on an endocytic vesicle. (Gene Ontology, GO_0030128))
SGO1, SGO2 (mitotic cohesin complex; A cohesin complex that mediates sister chromatid cohesion during mitosis; has a subunit composition distinct from that of the meiotic cohesin complex. (Gene Ontology, GO_0030892))
CUL3, KLHL21, KLHL22, TUBG1, TUBGCP3 (polar microtubule; Any of the spindle microtubules that come from each pole and overlap at the spindle midzone. This interdigitating structure consisting of antiparallel microtubules is responsible for pushing the poles of the spindle apart. (Gene Ontology, GO_0005827))
PKD1, PKD2 (polycystin complex; A stable heterodimeric complex composed of polycystin-1 and polycystin-2. (Gene Ontology, GO_0002133))
RNASEH2A, RNASEH2B, RNASEH2C (ribonuclease h2 complex; A protein complex that possesses ribonuclease H activity, in which the catalytic subunit is a member of the RNase H2 (or HII) class. For example, in Saccharomyces the complex contains Rnh201p, Rnh202p and Rnh203p. (Gene Ontology, GO_0032299))
TAL1 (lsd1/2 complex; A nucleosome-binding protein complex that comprises two SWIRM domain histone demethylases and two PHD finger proteins. The complex is involved in transcriptional regulation via heterochromatic silencing and the regulation of chromatin boundary formation, and was first identified in fission yeast. (Gene Ontology, GO_0033193))
B3GALT6, HID1, TMEM59 (golgi medial cisterna; The middle Golgi cisterna (or cisternae). (Gene Ontology, GO_0005797))
MLH1, MLH3 (chiasma; A connection formed between chromatids, visible during meiosis, thought to be the point of the interchange involved in crossing-over. (Gene Ontology, GO_0005712))
MYBBP1A, NUP62 (nucleocytoplasmic shuttling complex; Any complex that acts to move proteins or RNAs into or out of the nucleus through nuclear pores. (Gene Ontology, GO_0031074))
BICD1, TMEM229A (host intracellular membrane-bounded organelle; Organized structure of distinctive morphology and function, as found in host cells, bounded by a single or double lipid bilayer membrane and occurring within the cell. Includes the nucleus, mitochondria, plastids, vacuoles, and vesicles. Excludes the plasma membrane. The host is defined as the larger of the organisms involved in a symbiotic interaction. (Gene Ontology, GO_0033648))
CASP10, CASP8, CFLAR, FADD, FAF1, FAS (cd95 death-inducing signaling complex; A protein complex formed upon binding of Fas/CD95/APO-1 to its ligand. The complex includes FADD/Mort1, procaspase-8/10 and c-FLIP in addition to the ligand-bound receptor. (Gene Ontology, GO_0031265))
CBX1, CCNA2, DPPA3, RIF1, TBP, TET3 (male pronucleus; The pronucleus originating from the spermatozoa that was involved in fertilization. (Gene Ontology, GO_0001940))
AMFR, DERL1, OS9, SVIP, VCP (hrd1p ubiquitin ligase complex; A multiprotein complex that recognizes and ubiquitinates proteins with misfolded luminal and membrane domains during ER-associated protein degradation (ERAD). In S. cerevisiae, this complex contains the ubiquitin ligase Hrd1p. (Gene Ontology, GO_0000836))
ASPM, EML1, MAP10, OR2A4 (mitotic spindle pole; Either of the ends of a mitotic spindle, a spindle that forms as part of mitosis, where spindle microtubules are organized; usually contains a microtubule organizing center and accessory molecules, spindle microtubules and astral microtubules. (Gene Ontology, GO_0097431))
